# phagocytic cup

Organism: Homo sapiens
Source: Harmonizome dataset COMPARTMENTS Text-mining Protein Localization Evidence Scores
Set type: cellular component
Association: protein-cellular component associations from automated text-mining of biomedical literature
Measurement: association by text-mining

An invagination of the cell membrane formed by an actin dependent process during phagocytosis. Following internalization it is converted into a phagosome. (Gene Ontology, GO_0001891)

Genes (123):
RASA4, MYO1B, RAC3, RAC1, CDC42, SYK, WAS, PLD2, INPP5D, VAV1, ACAP2, CDC42SE2, VAMP3, SRGAP2, CDC42SE1, AKT1, CH25H, MYO1E, ABR, MYO1C, ASAP2, CD300LF, MYO1A, AMPH, INPP5E,
RAB20, PLEK, RGCC, TRIP10, CLEC4E, RAC2, SYT5, MYO10, ARF6, OCRL, DOCK1, LYN, BTK, ABCA7, BAIAP2L1, CMKLR1, FNBP1, CABP1, SRC, PFN4, SRGAP3, FMN1, ADGRB1, ELMO1, CHN1,
PFN2, AIF1, GIT2, DNM2, PFN1, FMNL1, COTL1, DOCK2, GDI1, CLEC7A, CSF1, HCK, APBB1IP, SNX3, PIP5K1C, DBNL, RARRES2, RAB21, DOCK5, MFGE8, FCGR2A, FSCN1, ICAM5, PLS1, CALR,
DIAPH1, STX4, DAAM1, TGM2, IQGAP1, ARHGAP1, ARHGDIA, RAB35, ARF5, CRK, PAK2, SLC25A16, RALB, ITGB2, PLCD1, FYB1, NMS, PI3, MARCKS, SNAP23, STXBP3, PAK1, SYT7, HIP1, GAS6,
TLN1, STAB2, VASP, CKB, GAB2, TNF, ACTN1, CLINT1, FGR, STK38, ITGAM, TYROBP, ITGB3, ARF1, WASL, SIL1, PLD1, TMSB4X, RFX1, CALM3, CALM2, CALM1, ACTN2
